Organism: Homo sapiens
Source: Enrichr library Rummagene signatures
Set type: gene sets mined from supplementary tables of open-access papers
Resource: https://rummagene.com/

Labelled down (17):
- S100B (S100 calcium binding protein B)
- EMC10 (ER membrane protein complex subunit 10)
- DGAT1 (diacylglycerol O-acyltransferase 1)
- PRXL2A (peroxiredoxin like 2A)
- LMO3 (LIM domain only 3)
- PDGFD (platelet derived growth factor D)
- TGM2 (transglutaminase 2)
- PLAT (plasminogen activator, tissue type)
- HIGD1A (HIG1 hypoxia inducible domain family member 1A)
- FST (follistatin)
- NCOA5 (nuclear receptor coactivator 5)
- CYB5A (cytochrome b5 type A)
- PPM1B (protein phosphatase, Mg2+/Mn2+ dependent 1B)
- ADGRB1 (adhesion G protein-coupled receptor B1)
- ACADM (acyl-CoA dehydrogenase medium chain)
- S1PR1 (sphingosine-1-phosphate receptor 1)
- ESM1 (endothelial cell specific molecule 1)

Gene list: PMC9538974-JCB 202111137 TableS3.xlsx-AD16 EX527 Down Genes GO BP-Unnamed 82
Study: PMC9538974
